# negative regulation of protein localization to medial cortex

Organism: Schizosaccharomyces pombe
Source: Gene Ontology annotations
Aspect: biological process
Evidence codes: EXP inferred from experiment

Any process that stops, prevents or reduces the frequency, rate or extent of protein localization to the medial cortex.

Genes annotated directly (1):
- sid2 (serine/threonine protein kinase (NDR family) Sid2): involved in, EXP PMID:30853434

Identifier: GO:0140325
Parent terms: is a regulation of protein localization to medial cortex; is a negative regulation of protein localization to plasma membrane; is a negative regulation of protein localization to cell cortex
Regulates: negatively regulates protein localization to medial cortex
